# Immature B cell - Bone Marrow

Organism: Homo sapiens
Source: Enrichr library HuBMAP ASCTplusB augmented 2022
Set type: marker genes of a cell type
Resource: https://hubmapconsortium.github.io/ccf-asct-reporter/

Genes (101):
- ABCB4 (ATP binding cassette subfamily B member 4)
- ALOX5 (arachidonate 5-lipoxygenase)
- ANO9 (anoctamin 9)
- BLK (BLK proto-oncogene, Src family tyrosine kinase)
- BTLA (B and T lymphocyte associated)
- CARD11 (caspase recruitment domain family member 11)
- CARMIL2 (capping protein regulator and myosin 1 linker 2)
- CASZ1 (castor zinc finger 1)
- CCDC88C (coiled-coil and HOOK domain protein 88C)
- CD19 (CD19 molecule)
- CD22 (CD22 molecule)
- CD247 (CD247 molecule)
- CD3E (CD3 epsilon subunit of T-cell receptor complex)
- CD5 (CD5 molecule)
- CD6 (CD6 molecule)
- CD72 (CD72 molecule)
- CD79A (CD79a molecule)
- CLEC17A (C-type lectin domain containing 17A)
- CTD-2207O23.3
- CXorf65 (chromosome X open reading frame 65)
- CYBB (cytochrome b-245 beta chain)
- DNAJB13 (DnaJ heat shock protein family (Hsp40) member B13)
- DTX1 (deltex E3 ubiquitin ligase 1)
- FCER2 (Fc epsilon receptor II)
- FCGR2B (Fc gamma receptor IIb)
- FCMR (Fc mu receptor)
- FCRL1 (Fc receptor like 1)
- FCRL3 (Fc receptor like 3)
- GPR132 (G protein-coupled receptor 132)
- GVINP1 (GTPase, very large interferon inducible pseudogene 1)
- HLA-DOB (major histocompatibility complex, class II, DO beta)
- IGHA1 (immunoglobulin heavy constant alpha 1)
- IGHG1 (immunoglobulin heavy constant gamma 1 (G1m marker))
- IGHG2 (immunoglobulin heavy constant gamma 2 (G2m marker))
- IGHG3 (immunoglobulin heavy constant gamma 3 (G3m marker))
- IGHM (immunoglobulin heavy constant mu)
- IGHV1-69-2 (immunoglobulin heavy variable 1-69-2)
- IGHV3-21 (immunoglobulin heavy variable 3-21)
- IGHV3-23 (immunoglobulin heavy variable 3-23)
- IGHV3-33 (immunoglobulin heavy variable 3-33)
- IGHV3-7 (immunoglobulin heavy variable 3-7)
- IGHV3-74 (immunoglobulin heavy variable 3-74)
- IGHV4-34 (immunoglobulin heavy variable 4-34)
- IGHV4-59 (immunoglobulin heavy variable 4-59)
- IGHV5-51 (immunoglobulin heavy variable 5-51)
- IGKC (immunoglobulin kappa constant)
- IGKV1-5 (immunoglobulin kappa variable 1-5)
- IGKV2-30 (immunoglobulin kappa variable 2-30)
- IGKV3-11 (immunoglobulin kappa variable 3-11)
- IGKV3-20 (immunoglobulin kappa variable 3-20)
- IGKV4-1 (immunoglobulin kappa variable 4-1)
- IGLC2 (immunoglobulin lambda constant 2)
- IGLC3 (immunoglobulin lambda constant 3 (Kern-Oz+ marker))
- IGLL5 (immunoglobulin lambda like polypeptide 5)
- IGLV1-44 (immunoglobulin lambda variable 1-44)
- IGLV1-47 (immunoglobulin lambda variable 1-47)
- IGLV1-51 (immunoglobulin lambda variable 1-51)
- IGLV2-14 (immunoglobulin lambda variable 2-14)
- IGLV3-1 (immunoglobulin lambda variable 3-1)
- IGLV3-19 (immunoglobulin lambda variable 3-19)
- IGLV3-21 (immunoglobulin lambda variable 3-21)
- IL10RA (interleukin 10 receptor subunit alpha)
- IL24 (interleukin 24)
- IL2RB (interleukin 2 receptor subunit beta)
- IRF4 (interferon regulatory factor 4)
- ITGB7 (integrin subunit beta 7)
- KCNA3 (potassium voltage-gated channel subfamily A member 3)
- KIF21B (kinesin family member 21B)
- KLHL14 (kelch like family member 14)
- LCK (LCK proto-oncogene, Src family tyrosine kinase)
- LEF1 (lymphoid enhancer binding factor 1)
- LILRB1 (leukocyte immunoglobulin like receptor B1)
- MS4A1 (membrane spanning 4-domains A1)
- N4BP3 (NEDD4 binding protein 3)
- P2RY10 (P2Y receptor family member 10)
- PATL2 (PAT1 homolog 2)
- PAX5 (paired box 5)
- PDE1B (phosphodiesterase 1B)
- PLEKHG1 (pleckstrin homology and RhoGEF domain containing G1)
- PPP1R16B (protein phosphatase 1 regulatory subunit 16B)
- PRF1 (perforin 1)
- RASGRP1 (RAS guanyl releasing protein 1)
- RP11-12J10.3
- RUBCNL (rubicon like autophagy enhancer)
- SFMBT2 (Scm like with four mbt domains 2)
- SIT1 (signaling threshold regulating transmembrane adaptor 1)
- SLAMF1 (signaling lymphocytic activation molecule family member 1)
- SLAMF6 (SLAM family member 6)
- SP140 (SP140 nuclear body protein)
- SPOCK2 (SPARC (osteonectin), cwcv and kazal like domains proteoglycan 2)
- TBX21 (T-box transcription factor 21)
- TCL1A (TCL1 family AKT coactivator A)
- TIGIT (T cell immunoreceptor with Ig and ITIM domains)
- TNF (tumor necrosis factor)
- TNFSF8 (TNF superfamily member 8)
- TRAC (T cell receptor alpha constant)
- TTC21A (tetratricopeptide repeat domain 21A)
- UCP3 (uncoupling protein 3)
- UNC5CL (unc-5 family C-terminal like)
- ZAP70 (zeta chain of T cell receptor associated protein kinase 70)
- ZNF831 (zinc finger protein 831)
